Organism: Homo sapiens
Source: Harmonizome dataset Kinase Library Serine Threonine Kinome Atlas
Set type: kinase
Association: substrate-kinase associations from high-thorughput phosphoproteomics data
Measurement: protein phosphorylation by PSPA

Genes (100):
- INTS1 (integrator complex subunit 1)
- KSR1 (kinase suppressor of ras 1)
- REPS2 (RALBP1 associated Eps domain containing 2)
- PDZD2 (PDZ domain containing 2)
- RTN4 (reticulon 4)
- HOMER3 (homer scaffold protein 3)
- CROCC (ciliary rootlet coiled-coil, rootletin)
- TRIM33 (tripartite motif containing 33)
- KALRN (kalirin RhoGEF kinase)
- SIK3 (SIK family kinase 3)
- ENAH (ENAH actin regulator)
- ALPK2 (alpha kinase 2)
- NR2C1 (nuclear receptor subfamily 2 group C member 1)
- SCAF1 (SR-related CTD associated factor 1)
- SPR (sepiapterin reductase)
- AFTPH (aftiphilin)
- ANKRD11 (ankyrin repeat domain 11)
- BRCA2 (BRCA2 DNA repair associated)
- TASOR (transcription activation suppressor)
- EHBP1L1 (EH domain binding protein 1 like 1)
- TNS3 (tensin 3)
- PLPP2 (phospholipid phosphatase 2)
- KATNIP (katanin interacting protein)
- RFTN1 (raftlin, lipid raft linker 1)
- PARP8 (poly(ADP-ribose) polymerase family member 8)
- E2F3 (E2F transcription factor 3)
- RASAL2 (RAS protein activator like 2)
- ATP2B1 (ATPase plasma membrane Ca2+ transporting 1)
- PPME1 (protein phosphatase methylesterase 1)
- SASH3 (SAM and SH3 domain containing 3)
- PNPLA6 (patatin like domain 6, lysophospholipase)
- MYC (MYC proto-oncogene, bHLH transcription factor)
- TNIK (TRAF2 and NCK interacting kinase)
- RASD1 (ras related dexamethasone induced 1)
- PROX1 (prospero homeobox 1)
- MRTFA (myocardin related transcription factor A)
- RASAL3 (RAS protein activator like 3)
- LSP1 (lymphocyte specific protein 1)
- IWS1 (interacts with SUPT6H, CTD assembly factor 1)
- PPP2R5C (protein phosphatase 2 regulatory subunit B'gamma)
- PRRG4 (proline rich and Gla domain 4)
- CACNA1S (calcium voltage-gated channel subunit alpha1 S)
- ZNF639 (zinc finger protein 639)
- MEX3C (mex-3 RNA binding family member C)
- FARP2 (FERM, ARH/RhoGEF and pleckstrin domain protein 2)
- PHLPP2 (PH domain and leucine rich repeat protein phosphatase 2)
- ADGRG1 (adhesion G protein-coupled receptor G1)
- ERRFI1 (ERBB receptor feedback inhibitor 1)
- FLJ22184
- TNFRSF11A (TNF receptor superfamily member 11a)
- TCOF1 (treacle ribosome biogenesis factor 1)
- SCARF2 (scavenger receptor class F member 2)
- DRD4 (dopamine receptor D4)
- DRD3 (dopamine receptor D3)
- BECN1 (beclin 1)
- AFAP1L2 (actin filament associated protein 1 like 2)
- MCM8 (minichromosome maintenance 8 homologous recombination repair factor)
- CNOT12 (CCR4-NOT transcription complex subunit 12)
- CEP250 (centrosomal protein 250)
- SNTA1 (syntrophin alpha 1)
- ULK1 (unc-51 like autophagy activating kinase 1)
- DST (dystonin)
- MAPT (microtubule associated protein tau)
- MAP2 (microtubule associated protein 2)
- GPATCH2 (G-patch domain containing 2)
- OBSCN (obscurin, cytoskeletal calmodulin and titin-interacting RhoGEF)
- SAMSN1 (SAM domain, SH3 domain and nuclear localization signals 1)
- PPP1R13L (protein phosphatase 1 regulatory subunit 13 like)
- OPTN (optineurin)
- NHSL3 (NHS like 3)
- DPH7 (diphthamide biosynthesis 7)
- FERMT3 (FERM domain containing kindlin 3)
- XIRP1 (xin actin binding repeat containing 1)
- MLXIPL (MLX interacting protein like)
- HDAC4 (histone deacetylase 4)
- ZC3H14 (zinc finger CCCH-type containing 14)
- PTPN7 (protein tyrosine phosphatase non-receptor type 7)
- CDC25C (cell division cycle 25C)
- PXK (PX domain containing serine/threonine kinase like)
- MED1 (mediator complex subunit 1)
- R3HDM1 (R3H domain containing 1)
- PFKFB3 (6-phosphofructo-2-kinase/fructose-2,6-biphosphatase 3)
- MAST2 (microtubule associated serine/threonine kinase 2)
- UBASH3B (ubiquitin associated and SH3 domain containing B)
- PRDM2 (PR/SET domain 2)
- NCK1 (NCK adaptor protein 1)
- PRKAR1B (protein kinase cAMP-dependent type I regulatory subunit beta)
- IRF2BPL (interferon regulatory factor 2 binding protein like)
- IRF2BP2 (interferon regulatory factor 2 binding protein 2)
- GTSE1 (G2 and S-phase expressed 1)
- C4orf54 (chromosome 4 open reading frame 54)
- DENND4A (DENN domain containing 4A)
- TRERF1 (transcriptional regulating factor 1)
- ASAP3 (ArfGAP with SH3 domain, ankyrin repeat and PH domain 3)
- TFAP2A (transcription factor AP-2 alpha)
- PHC3 (polyhomeotic homolog 3)
- KRT19 (keratin 19)
- NAV2 (neuron navigator 2)
- ARHGEF2 (Rho/Rac guanine nucleotide exchange factor 2)
- RPH3A (rabphilin 3A)

Gene list: PRKD1
protein kinase D1. PRKD1 is a serine/threonine kinase that regulates a variety of cellular functions, including membrane receptor signaling, transport at the Golgi, protection from oxidative stress at the mitochondria, gene transcription, and regulation of cell shape, motility, and adhesion (summary by Eiseler et al., 2009 [PubMed 19329994]).[supplied by OMIM, Nov 2010] (NCBI Entrez Gene Database, 5587)
